Compound: 722544-51-6
Species: Homo sapiens
Database: DSigDB
Evidence: PubChem bioassay activity

Targets (3):
- FLT3 (fms related receptor tyrosine kinase 3): 8.2 uM
- KIT (KIT proto-oncogene, receptor tyrosine kinase): 7.9 uM
- AURKB (aurora kinase B): 7.2 uM
